# carbohydrate homeostasis

Organism: Drosophila melanogaster
Source: Gene Ontology annotations
Aspect: biological process
Evidence codes: IDA direct assay; IMP mutant phenotype

A homeostatic process involved in the maintenance of an internal steady state of a carbohydrate within an organism or cell.

Genes annotated directly (13):
- Akh (Adipokinetic hormone): involved in, IMP PMID:26275422
- Ilp5 (Insulin-like peptide 5): involved in, IDA PMID:20974844
- Rheb (Ras homolog enriched in brain): involved in, IMP PMID:21464442
- JhI-21 (Juvenile hormone Inducible-21): involved in, IMP PMID:29382949
- Lnk (Lnk): involved in, IMP PMID:20333234
- hep (hemipterous): involved in, IMP PMID:19390610
- amon (amontillado): involved in, IMP PMID:20523747
- AkhR (Adipokinetic hormone receptor): involved in, IMP PMID:18805809
- InR (Insulin-like receptor): involved in, IMP PMID:21464442
- Pi3K92E (Phosphatidylinositol 3-kinase 92E): involved in, IMP PMID:21464442
- Ilp2 (Insulin-like peptide 2): involved in, IMP PMID:19887630
- Rab1 (Rab1): involved in, IMP PMID:24558258
- NLaz (Neural Lazarillo): involved in, IMP PMID:19390610

Further genes annotated to more specific terms (44):
Actbeta, AdipoR, Ald1, Aps, ATPCL, boss, CG33722, CG8093, chico, CkIalpha, daw, Desat1, Eno, ey, foxo, Gapdh2, Glut1, Hex-A, Hex-C, Hex-t1, Hex-t2, Hnf4, ktub, Lkb1, Lst,
meep, Men-b, Mondo, Pepck1, Pepck2, Pfk, Pgd, Pgi, put, PyK, Smox, Smvt, sut3, svp, TBC1d7, teq, Tpi, trbl, Uba1

Identifier: GO:0033500
Parent terms: is a chemical homeostasis
Child terms with annotated genes: glucose homeostasis (49)
